DPP4 (Homo sapiens): relations recorded in curated interaction databases

DPP4 interacts with ABCC1 (BioGRID) [PMID 34709727]; ABCE1 (BioGRID) [PMID 34709727]; ACSL3 (BioGRID) [PMID 34709727]; ACTB (BioGRID) [PMID 34709727]; ACTBL2 (BioGRID) [PMID 34709727]; ACTC1 (BioGRID) [PMID 34709727]; ACTN1 (BioGRID) [PMID 34709727]; ACTN4 (BioGRID) [PMID 34709727]; ACTR2 (BioGRID) [PMID 34709727]; ADA (BIND/DIP/BioGRID/HPRD) [PMID 8568233, 11772392, 15695814, 26209915, 34709727]; ADAM10 (BioGRID) [PMID 34709727]; ADAM15 (BioGRID) [PMID 34709727]; ADCYAP1 (IntAct) [PMID 21314817]; AGPAT1 (BioGRID) [PMID 34709727]; AHCY (IntAct) [PMID 28877994]; AHCYL2 (BioGRID) [PMID 34709727]; AHSG (BioGRID) [PMID 34709727]; AIF1L (BioGRID) [PMID 34709727]; AIMP1 (BioGRID) [PMID 34709727]; AKAP8L (BioGRID) [PMID 34709727]; ALG1 (BioGRID) [PMID 34709727]; ANKRD26 (BioGRID) [PMID 34709727]; APOB (BioGRID) [PMID 34709727]; APP (BioGRID) [PMID 34709727]; APRT (BioGRID) [PMID 34709727].
DPP4 interacts with ARF5 (BioGRID) [PMID 34709727]; ARF6 (BioGRID) [PMID 34709727]; ARHGAP1 (BioGRID) [PMID 34709727]; ARPC3 (BioGRID) [PMID 34709727]; ATAD3A (BioGRID) [PMID 34709727]; ATAD3B (BioGRID) [PMID 34709727]; ATP1A1 (BioGRID) [PMID 34709727]; ATP1B3 (BioGRID) [PMID 34709727]; ATP2A2 (BioGRID) [PMID 34709727]; ATP2B4 (BioGRID) [PMID 34709727]; ATP5F1C (BioGRID) [PMID 34709727]; ATP5PD (BioGRID) [PMID 34709727]; ATP5PF (BioGRID) [PMID 34709727]; ATP5PO (BioGRID) [PMID 34709727]; ATP6AP2 (BioGRID) [PMID 34709727]; ATP7A (BioGRID) [PMID 34709727]; BAG2 (BioGRID) [PMID 34709727]; BAIAP2 (BioGRID) [PMID 34709727]; BAIAP2L1 (BioGRID) [PMID 34709727]; BANF1 (BioGRID) [PMID 34709727]; BCL10 (BioGRID) [PMID 17287217]; BSG (BioGRID) [PMID 34709727]; C1orf21 (BioGRID) [PMID 34709727]; CALM1 (BioGRID) [PMID 34709727]; CALM2 (BioGRID) [PMID 34709727].
DPP4 interacts with CALM3 (BioGRID) [PMID 34709727]; CALR (BioGRID) [PMID 34709727]; CALU (BioGRID) [PMID 34709727]; CAND1 (BioGRID) [PMID 34709727]; CANX (BioGRID) [PMID 34709727]; CARD11 (BioGRID) [PMID 17287217]; CCDC47 (BioGRID) [PMID 34709727]; CCL11 (IntAct/HPRD) [PMID 11390394, 18275857, 21314817]; CCL22 (IntAct/BioGRID/HPRD) [PMID 9933589, 21314817]; CCL3L1 (HPRD) [PMID 10961862]; CCL3L3 (HPRD) [PMID 10961862]; CCL5 (IntAct/HPRD) [PMID 9516414, 21314817]; CD4 (HPRD) [PMID 7539755]; CDC42BPA (BioGRID) [PMID 34709727]; CDC42BPB (BioGRID) [PMID 34709727]; CDC42EP1 (BioGRID) [PMID 34709727]; CDH2 (BioGRID) [PMID 34709727]; CDIPT (BioGRID) [PMID 34709727]; CDK5RAP3 (BioGRID) [PMID 34709727]; CDKAL1 (BioGRID) [PMID 34709727]; CEACAM5 (IntAct) [PMID 27489282]; CENPV (BioGRID) [PMID 34709727]; CERS2 (BioGRID) [PMID 34709727]; CFL1 (BioGRID) [PMID 34709727]; CFL2 (BioGRID) [PMID 34709727].
DPP4 interacts with CHID1 (BioGRID) [PMID 34709727]; CHP1 (BioGRID) [PMID 34709727]; CHPF (BioGRID) [PMID 34709727]; CHPF2 (BioGRID) [PMID 34709727]; CKAP4 (BioGRID) [PMID 34709727]; CLCC1 (BioGRID) [PMID 34709727]; CLCN7 (BioGRID) [PMID 34709727]; CLGN (BioGRID) [PMID 34709727]; CLTA (BioGRID) [PMID 34709727]; CLU (BioGRID) [PMID 34709727]; CNBP (BioGRID) [PMID 34709727]; CNNM3 (BioGRID) [PMID 34709727]; CNNM4 (BioGRID) [PMID 34709727]; CNP (BioGRID) [PMID 34709727]; CNPY2 (BioGRID) [PMID 34709727]; COCH (BioGRID) [PMID 34709727]; COL14A1 (BioGRID) [PMID 34709727]; COLGALT1 (BioGRID) [PMID 34709727]; CORO1C (BioGRID) [PMID 34709727]; COX5B (BioGRID) [PMID 34709727]; CPAMD8 (HPRD) [PMID 11696365]; CPD (BioGRID) [PMID 34709727]; CRELD2 (BioGRID) [PMID 34709727]; CSE1L (BioGRID) [PMID 34709727]; CSNK1A1 (BioGRID) [PMID 34709727].
DPP4 interacts with CTSD (BioGRID) [PMID 34709727]; CTTN (IntAct) [PMID 28877994]; CUL2 (BioGRID) [PMID 34709727]; CXCL10 (IntAct/HPRD) [PMID 11390394, 18275857, 21314817]; CXCL11 (IntAct/HPRD) [PMID 11390394, 18275857, 21314817]; CXCL12 (IntAct/HPRD) [PMID 11390394, 18275857, 21314817]; CXCL2 (IntAct) [PMID 18275857, 21314817]; CXCL9 (IntAct/HPRD) [PMID 11390394, 18275857, 21314817]; CXCR4 (HPRD) [PMID 11278278]; DBN1 (BioGRID) [PMID 34709727]; DDOST (BioGRID) [PMID 34709727]; DDX47 (BioGRID) [PMID 34709727]; DDX52 (BioGRID) [PMID 34709727]; DDX54 (BioGRID) [PMID 34709727]; DHRS7 (BioGRID) [PMID 34709727]; DIP2A (BioGRID) [PMID 34709727]; DKK1 (IntAct/BioGRID) [PMID 21988832]; DLAT (BioGRID) [PMID 34709727]; DNAJA1 (BioGRID) [PMID 34709727]; DNAJA3 (BioGRID) [PMID 34709727]; DNAJB11 (BioGRID) [PMID 34709727]; DNAJC10 (BioGRID) [PMID 34709727]; DNAJC3 (BioGRID) [PMID 34709727]; DSC3 (BioGRID) [PMID 34709727]; DUSP26 (BioGRID) [PMID 34179958].
DPP4 interacts with DYNC1H1 (BioGRID) [PMID 34709727]; ECPAS (BioGRID) [PMID 34709727]; EFNB1 (BioGRID) [PMID 34709727]; EGFR (BioGRID) [PMID 28065597]; EMC1 (BioGRID) [PMID 34709727]; EPHA7 (BioGRID) [PMID 34709727]; EPN2 (BioGRID) [PMID 34709727]; ERLIN2 (BioGRID) [PMID 34709727]; ERO1A (BioGRID) [PMID 34709727]; ERO1B (BioGRID) [PMID 34709727]; ERP29 (BioGRID) [PMID 34709727]; ESYT1 (BioGRID) [PMID 34709727]; ESYT2 (BioGRID) [PMID 34709727]; EXOC4 (BioGRID) [PMID 34709727]; FAM83B (BioGRID) [PMID 34709727]; FANCI (BioGRID) [PMID 34709727]; FAP (BIND/BioGRID/HPRD) [PMID 7911242, 12906826, 26209915]; FAR1 (BioGRID) [PMID 34709727]; FKBP2 (BioGRID) [PMID 34709727]; FLOT2 (BioGRID) [PMID 34709727]; FMR1 (BioGRID) [PMID 34709727]; FNBP1 (BioGRID) [PMID 34709727]; FNDC5 (BioGRID) [PMID 33961781]; FTSJ1 (BioGRID) [PMID 34709727]; GANAB (BioGRID) [PMID 34709727].
DPP4 interacts with GAPDH (BioGRID) [PMID 34709727]; GAS6 (BioGRID) [PMID 34709727]; GCC2 (BioGRID) [PMID 34709727]; GCG (IntAct) [PMID 21314817]; GFOD1 (BioGRID) [PMID 34709727]; GFOD2 (BioGRID) [PMID 34709727]; GHRH (IntAct) [PMID 21314817]; GIP (IntAct) [PMID 21314817]; GLA (BioGRID) [PMID 34709727]; GNAI1 (BioGRID) [PMID 34709727]; GNAI3 (BioGRID) [PMID 34709727]; GNAS (BioGRID) [PMID 34709727]; GOLGA3 (BioGRID) [PMID 34709727]; GOLGB1 (BioGRID) [PMID 34709727]; GOPC (BioGRID) [PMID 34709727]; GORASP2 (BioGRID) [PMID 34709727]; GPC4 (BioGRID) [PMID 34709727]; GPI (BioGRID) [PMID 34709727]; GRM2 (IntAct) [PMID 34903715]; GRP (HPRD) [PMID 11696365]; GRPEL1 (BioGRID) [PMID 34709727]; GXYLT1 (BioGRID) [PMID 34709727]; H1-0 (BioGRID) [PMID 34709727]; H2BC12 (BioGRID) [PMID 34709727]; H3C1 (BioGRID) [PMID 34709727].
DPP4 interacts with H3C10 (BioGRID) [PMID 34709727]; H3C11 (BioGRID) [PMID 34709727]; H3C12 (BioGRID) [PMID 34709727]; H3C2 (BioGRID) [PMID 34709727]; H3C3 (BioGRID) [PMID 34709727]; H3C4 (BioGRID) [PMID 34709727]; H3C6 (BioGRID) [PMID 34709727]; H3C7 (BioGRID) [PMID 34709727]; H3C8 (BioGRID) [PMID 34709727]; HADHA (BioGRID) [PMID 34709727]; HAGH (BioGRID) [PMID 34709727]; HBD (BioGRID) [PMID 34709727]; HDLBP (BioGRID) [PMID 36244648]; HLA-A (BioGRID) [PMID 34709727]; HLA-B (BioGRID) [PMID 34709727]; HLA-C (BioGRID) [PMID 34709727]; HLA-F (BioGRID) [PMID 34709727]; HNRNPA0 (BioGRID) [PMID 34709727]; HNRNPA1 (BioGRID) [PMID 34709727]; HNRNPA2B1 (BioGRID) [PMID 34709727]; HNRNPA3 (BioGRID) [PMID 34709727]; HNRNPC (BioGRID) [PMID 34709727]; HNRNPDL (BioGRID) [PMID 34709727]; HNRNPH1 (BioGRID) [PMID 34709727]; HNRNPH3 (BioGRID) [PMID 34709727].
DPP4 interacts with HNRNPL (BioGRID) [PMID 34709727]; HS6ST2 (BioGRID) [PMID 34709727]; HSD17B12 (BioGRID) [PMID 34709727]; HSP90B1 (BioGRID) [PMID 34709727]; HSPA12A (BioGRID) [PMID 34709727]; HSPA5 (IntAct/BioGRID) [PMID 29887526, 34709727]; HYOU1 (BioGRID) [PMID 34709727]; IFNGR1 (BioGRID) [PMID 34709727]; IGF1R (BioGRID) [PMID 34709727]; IKBKB (BioGRID) [PMID 17287217]; ILF3 (BioGRID) [PMID 34709727]; INSR (BioGRID) [PMID 34709727]; IPO4 (BioGRID) [PMID 34709727]; IPO5 (BioGRID) [PMID 34709727]; ITGB1 (BioGRID) [PMID 34709727]; ITM2C (BioGRID) [PMID 34709727]; JPH1 (BioGRID) [PMID 34709727]; KARS1 (BioGRID) [PMID 34709727]; KRI1 (BioGRID) [PMID 34709727]; KRT1 (BioGRID) [PMID 34709727]; KRT10 (BioGRID) [PMID 34709727]; KRT14 (BioGRID) [PMID 34709727]; KRT18 (BioGRID) [PMID 34709727]; KRT19 (BioGRID) [PMID 34709727]; KRT2 (BioGRID) [PMID 34709727].
DPP4 interacts with KRT8 (BioGRID) [PMID 34709727]; KRT9 (BioGRID) [PMID 34709727]; KTN1 (BioGRID) [PMID 34709727]; LAMP1 (BioGRID) [PMID 34709727]; LAMTOR2 (BioGRID) [PMID 34709727]; LANCL1 (BioGRID) [PMID 34709727]; LMAN1 (BioGRID) [PMID 34709727]; LMNB1 (BioGRID) [PMID 34709727]; LMNB2 (BioGRID) [PMID 34709727]; LNPEP (BioGRID) [PMID 34709727]; LNPK (BioGRID) [PMID 34709727]; LONP1 (BioGRID) [PMID 34709727]; LPL (BioGRID) [PMID 34709727]; LRIG3 (BioGRID) [PMID 34709727]; LRPAP1 (BioGRID) [PMID 34709727]; LRRC57 (BioGRID) [PMID 34709727]; LRRC59 (BioGRID) [PMID 34709727]; LRRFIP2 (BioGRID) [PMID 34709727]; LYN (BioGRID) [PMID 34709727]; MACROH2A1 (BioGRID) [PMID 34709727]; MAGOH (BioGRID) [PMID 34709727]; MANF (BioGRID) [PMID 34709727]; MAP4K5 (BioGRID) [PMID 34709727]; MARS1 (BioGRID) [PMID 34709727]; MCAM (BioGRID) [PMID 34709727].
DPP4 interacts with MDM2 (BioGRID) [PMID 34179958]; MEGF8 (BioGRID) [PMID 34709727]; MESD (BioGRID) [PMID 34709727]; MET (BioGRID) [PMID 34709727]; MIA3 (BioGRID) [PMID 34709727]; MINPP1 (BioGRID) [PMID 34709727]; MOGS (BioGRID) [PMID 34709727]; MOSPD2 (BioGRID) [PMID 34709727]; MPRIP (BioGRID) [PMID 34709727]; MRPL11 (BioGRID) [PMID 34709727]; MRTO4 (BioGRID) [PMID 34709727]; MSH3 (BioGRID) [PMID 34709727]; MT-CO2 (BioGRID) [PMID 34709727]; MTHFD1L (BioGRID) [PMID 34709727]; MYDGF (BioGRID) [PMID 34709727]; MYH10 (BioGRID) [PMID 34709727]; MYL6 (BioGRID) [PMID 34709727]; MYO18A (BioGRID) [PMID 34709727]; MYO1B (BioGRID) [PMID 34709727]; MYO1C (BioGRID) [PMID 34709727]; MYO1D (BioGRID) [PMID 34709727]; MYO6 (BioGRID) [PMID 34709727]; NAMPT (BioGRID) [PMID 34709727]; NAPA (IntAct) [PMID 28877994]; NAPG (IntAct) [PMID 28877994].
DPP4 interacts with NAT10 (BioGRID) [PMID 34709727]; NBN (BioGRID) [PMID 34709727]; NCR3LG1 (BioGRID) [PMID 34709727]; NDUFA5 (BioGRID) [PMID 34709727]; NDUFS1 (BioGRID) [PMID 34709727]; NECTIN2 (BioGRID) [PMID 34709727]; NF2 (BioGRID) [PMID 34709727]; NISCH (BioGRID) [PMID 34709727]; NOC2L (BioGRID) [PMID 34709727]; NOP56 (BioGRID) [PMID 34709727]; NPPB (IntAct) [PMID 21314817]; NPY (IntAct) [PMID 21314817]; NTPCR (BioGRID) [PMID 34709727]; NUCB1 (BioGRID) [PMID 34709727]; NUCB2 (BioGRID) [PMID 34709727]; NUP205 (BioGRID) [PMID 34709727]; NUP210 (BioGRID) [PMID 34709727]; NUP93 (BioGRID) [PMID 34709727]; OCLN (BioGRID) [PMID 34709727]; OSBPL8 (BioGRID) [PMID 34709727]; P4HA1 (BioGRID) [PMID 34709727]; P4HB (BioGRID) [PMID 34709727]; PACSIN2 (BioGRID) [PMID 34709727]; PALM (BioGRID) [PMID 34709727]; PALM2AKAP2 (BioGRID) [PMID 34709727].
DPP4 interacts with PARD6B (BioGRID) [PMID 34709727]; PCDH19 (BioGRID) [PMID 34709727]; PCDH7 (BioGRID) [PMID 34709727]; PCMT1 (BioGRID) [PMID 34709727]; PDCD6IP (BioGRID) [PMID 34709727]; PDIA3 (BioGRID) [PMID 34709727]; PDIA4 (BioGRID) [PMID 34709727]; PDIA6 (BioGRID) [PMID 34709727]; PDXDC1 (BioGRID) [PMID 34709727]; PDZD8 (BioGRID) [PMID 34709727]; PFKL (BioGRID) [PMID 34709727]; PFKP (BioGRID) [PMID 34709727]; PGRMC1 (BioGRID) [PMID 34709727]; PGRMC2 (BioGRID) [PMID 34709727]; PHB1 (BioGRID) [PMID 34709727]; PHB2 (BioGRID) [PMID 34709727]; PHGDH (IntAct) [PMID 28877994]; PIK3R1 (BioGRID) [PMID 34709727]; PIK3R2 (BioGRID) [PMID 34709727]; PIP5K1C (BioGRID) [PMID 34709727]; PLCB1 (BioGRID) [PMID 34709727]; PLCB4 (BioGRID) [PMID 34709727]; PLD3 (BioGRID) [PMID 34709727]; PLEKHA7 (IntAct) [PMID 28877994]; PLOD1 (BioGRID) [PMID 34709727].
DPP4 interacts with PLOD3 (BioGRID) [PMID 34709727]; PLPP3 (BioGRID) [PMID 34709727]; PLXNB2 (BioGRID) [PMID 34709727]; POFUT1 (BioGRID) [PMID 34709727]; POGLUT3 (BioGRID) [PMID 34709727]; POTEJ (BioGRID) [PMID 34709727]; PPAN (BioGRID) [PMID 34709727]; PPIA (BioGRID) [PMID 34709727]; PPIB (BioGRID) [PMID 34709727]; PPP1R9B (BioGRID) [PMID 34709727]; PRDX4 (BioGRID) [PMID 34709727]; PREB (BioGRID) [PMID 34709727]; PRKCI (BioGRID) [PMID 34709727]; PRKCSH (BioGRID) [PMID 34709727]; PRKDC (BioGRID) [PMID 34709727]; PSTPIP2 (BioGRID) [PMID 34709727]; PTGES3 (BioGRID) [PMID 34709727]; PTK7 (BioGRID) [PMID 34709727]; PTPN1 (BioGRID) [PMID 34709727]; PTPRC (DIP/HPRD) [PMID 1680916]; PTPRF (BioGRID) [PMID 34709727]; PTPRG (BioGRID) [PMID 34709727]; PWP1 (BioGRID) [PMID 34709727]; PYY (IntAct) [PMID 21314817]; QARS1 (BioGRID) [PMID 34709727].
DPP4 interacts with QSOX2 (BioGRID) [PMID 34709727]; RAB10 (BioGRID) [PMID 34709727]; RAB18 (BioGRID) [PMID 34709727]; RAB6A (BioGRID) [PMID 34709727]; RAF1 (BioGRID) [PMID 36244648]; RALGAPA1 (BioGRID) [PMID 34709727]; RALY (BioGRID) [PMID 34709727]; RASAL2 (BioGRID) [PMID 34709727]; RBM11 (BioGRID) [PMID 34709727]; RBM15 (BioGRID) [PMID 34709727]; RBM28 (BioGRID) [PMID 34709727]; RBM34 (BioGRID) [PMID 34709727]; RBMX (BioGRID) [PMID 34709727]; RCN1 (BioGRID) [PMID 34709727]; RFTN1 (BioGRID) [PMID 34709727]; ROCK1 (BioGRID) [PMID 34709727]; RPA1 (BioGRID) [PMID 34709727]; RPA3 (BioGRID) [PMID 34709727]; RPL26L1 (BioGRID) [PMID 34709727]; RPL28 (BioGRID) [PMID 34709727]; RPL35A (BioGRID) [PMID 34709727]; RPL37 (BioGRID) [PMID 34709727]; RPN1 (IntAct/BioGRID) [PMID 28877994, 34709727]; RPN2 (BioGRID) [PMID 34709727]; RPRD1B (IntAct) [PMID 28877994].
DPP4 interacts with RPS23 (BioGRID) [PMID 34709727]; RPSA (IntAct) [PMID 28877994]; RRBP1 (IntAct) [PMID 28877994]; RRM2B (BioGRID) [PMID 34709727]; RRS1 (BioGRID) [PMID 34709727]; RSL1D1 (BioGRID) [PMID 34709727]; RSPRY1 (IntAct) [PMID 28877994]; RYBP (IntAct) [PMID 34316702]; SAFB (IntAct/BioGRID) [PMID 28877994, 34709727]; SAP18 (BioGRID) [PMID 34709727]; SDC4 (IntAct) [PMID 28877994]; SDF2 (BioGRID) [PMID 34709727]; SDF2L1 (BioGRID) [PMID 34709727]; SEC13 (IntAct) [PMID 28877994]; SEC16A (BioGRID) [PMID 34709727]; SEC22B (BioGRID) [PMID 34709727]; SEC23A (IntAct) [PMID 28877994]; SEC23B (IntAct) [PMID 28877994]; SEC24B (BioGRID) [PMID 34709727]; SEC24C (IntAct) [PMID 28877994]; SEC61A1 (BioGRID) [PMID 34709727]; SEH1L (IntAct) [PMID 28877994]; SEMA6A (BioGRID) [PMID 34709727]; SEMA7A (IntAct) [PMID 28877994]; SEPHS1 (IntAct) [PMID 28877994].
DPP4 interacts with SEPTIN2 (IntAct) [PMID 28877994]; SEPTIN7 (IntAct) [PMID 28877994]; SERPINH1 (IntAct/BioGRID) [PMID 28877994, 34709727]; SET (IntAct) [PMID 28877994]; SETD1A (IntAct) [PMID 28877994]; SF1 (IntAct) [PMID 28877994]; SFPQ (IntAct) [PMID 28877994]; SFXN4 (BioGRID) [PMID 34709727]; SGF29 (IntAct) [PMID 28877994]; SGTA (IntAct) [PMID 28877994]; SH3GL1 (IntAct) [PMID 28877994]; SH3KBP1 (IntAct) [PMID 28877994]; SHKBP1 (IntAct) [PMID 28877994]; SIPA1L3 (IntAct) [PMID 28877994]; SLBP (IntAct) [PMID 28877994]; SLC1A5 (BioGRID) [PMID 34709727]; SLC25A1 (BioGRID) [PMID 34709727]; SLC25A11 (BioGRID) [PMID 34709727]; SLC25A13 (BioGRID) [PMID 34709727]; SLC25A24 (BioGRID) [PMID 34709727]; SLC25A6 (BioGRID) [PMID 34709727]; SLC2A1 (BioGRID) [PMID 34709727]; SLC39A14 (BioGRID) [PMID 34709727]; SLC3A2 (BioGRID) [PMID 34709727]; SLC5A3 (BioGRID) [PMID 34709727].
DPP4 interacts with SLC7A5 (BioGRID) [PMID 34709727]; SLIT2 (BioGRID) [PMID 34709727]; SMN1 (IntAct) [PMID 28877994]; SMN2 (IntAct) [PMID 28877994]; SMTN (IntAct) [PMID 28877994]; SNAP23 (BioGRID) [PMID 34709727]; SNRNP70 (IntAct) [PMID 28877994]; SNW1 (IntAct) [PMID 28877994]; SNX3 (BioGRID) [PMID 34709727]; SNX9 (IntAct) [PMID 28877994]; SORBS1 (IntAct) [PMID 28877994]; SORBS2 (IntAct) [PMID 28877994]; SPINT1 (IntAct) [PMID 28877994]; SPINT2 (BioGRID) [PMID 34709727]; SPRY4 (BioGRID) [PMID 34709727]; SPTAN1 (IntAct/BioGRID) [PMID 28877994, 34709727]; SPTBN1 (IntAct/BioGRID) [PMID 28877994, 34709727]; SPTBN2 (BioGRID) [PMID 34709727]; SQSTM1 (IntAct) [PMID 28877994]; SRC (IntAct/BioGRID) [PMID 28877994, 34709727]; SRP9 (BioGRID) [PMID 34709727]; SRPRA (BioGRID) [PMID 34709727]; SRRM2 (IntAct) [PMID 28877994]; SRRT (IntAct) [PMID 28877994]; SRSF7 (BioGRID) [PMID 34709727].
DPP4 interacts with SSR1 (IntAct/BioGRID) [PMID 28877994, 34709727]; STAM2 (BioGRID) [PMID 34709727]; STEAP3 (BioGRID) [PMID 34709727]; STOML2 (IntAct) [PMID 28877994]; STON2 (IntAct) [PMID 28877994]; STT3B (BioGRID) [PMID 34709727]; STX12 (BioGRID) [PMID 34709727]; STX7 (BioGRID) [PMID 34709727]; STX8 (BioGRID) [PMID 34709727]; SUPT16H (BioGRID) [PMID 34709727]; SURF4 (BioGRID) [PMID 34709727]; SURF6 (BioGRID) [PMID 34709727]; TAC1 (IntAct) [PMID 21314817]; TAOK3 (BioGRID) [PMID 34709727]; TBC1D10B (BioGRID) [PMID 34709727]; TECR (BioGRID) [PMID 34709727]; TEX101 (IntAct/BioGRID) [PMID 30097533]; TFRC (BioGRID) [PMID 34709727]; TGFBR1 (BioGRID) [PMID 34709727]; TM9SF3 (BioGRID) [PMID 34709727]; TMEM106B (BioGRID) [PMID 34709727]; TMEM165 (BioGRID) [PMID 34709727]; TMEM30A (BioGRID) [PMID 34709727]; TMEM51 (BioGRID) [PMID 34709727]; TMEM59 (BioGRID) [PMID 34709727].
DPP4 interacts with TMOD3 (BioGRID) [PMID 34709727]; TMX1 (BioGRID) [PMID 34709727]; TMX3 (BioGRID) [PMID 34709727]; TOMM22 (BioGRID) [PMID 34709727]; TOR1AIP1 (BioGRID) [PMID 34709727]; TP53 (BioGRID) [PMID 34709727]; TPBG (BioGRID) [PMID 34709727]; TPM3 (BioGRID) [PMID 34709727]; TPM4 (BioGRID) [PMID 34709727]; TRA2B (BioGRID) [PMID 34709727]; TRIOBP (BioGRID) [PMID 34709727]; TRIP11 (BioGRID) [PMID 34709727]; TRMT10C (BioGRID) [PMID 34709727]; TTC13 (BioGRID) [PMID 34709727]; TUBB2B (BioGRID) [PMID 34709727]; TUBB6 (BioGRID) [PMID 34709727]; TUBGCP2 (IntAct) [PMID 18275857]; TWF1 (BioGRID) [PMID 34709727]; TXNDC5 (BioGRID) [PMID 34709727]; UBR4 (BioGRID) [PMID 34709727]; UCHL1 (BioGRID) [PMID 34709727]; UGGT1 (BioGRID) [PMID 34709727]; UGGT2 (BioGRID) [PMID 34709727]; UNC5C (BioGRID) [PMID 34709727]; USP22 (BioGRID) [PMID 30197002].
DPP4 interacts with VAMP2 (BioGRID) [PMID 34709727]; VANGL1 (BioGRID) [PMID 34709727]; VANGL2 (BioGRID) [PMID 34709727]; VAPA (BioGRID) [PMID 34709727]; VDAC1 (BioGRID) [PMID 34709727]; VDAC2 (BioGRID) [PMID 34709727]; VDAC3 (BioGRID) [PMID 34709727]; VEZT (BioGRID) [PMID 34709727]; VIP (IntAct) [PMID 21314817]; WDR1 (BioGRID) [PMID 34709727]; XPO5 (BioGRID) [PMID 34709727]; XPOT (BioGRID) [PMID 34709727]; YARS1 (BioGRID) [PMID 34709727]; YES1 (BioGRID) [PMID 34709727]; YTHDF3 (BioGRID) [PMID 34709727]; ZFYVE9 (BioGRID) [PMID 34709727].
DPP4 is in a complex with ADA (CORUM) [PMID 518903].